TERF2
Homo sapiens, miEAA, NPInter mature

microRNAs (61):
- hsa-miR-513a-3p
- hsa-miR-641
- hsa-miR-1911-3p
- hsa-miR-130a-3p
- hsa-miR-493-3p
- hsa-miR-200a-3p
- hsa-miR-185-3p
- hsa-miR-27a-3p
- hsa-miR-520h
- hsa-miR-132-3p
- hsa-miR-27b-3p
- hsa-miR-141-3p
- hsa-miR-136-3p
- hsa-miR-15a-3p
- hsa-miR-125b-2-3p
- hsa-miR-412-3p
- hsa-miR-4270
- hsa-miR-19a-3p
- hsa-miR-513b-5p
- hsa-miR-766-3p
- hsa-miR-497-3p
- hsa-miR-203a-3p
- hsa-miR-515-3p
- hsa-miR-520g-3p
- hsa-miR-376a-5p
- hsa-miR-195-3p
- hsa-miR-23a-3p
- hsa-miR-15b-3p
- hsa-miR-519e-3p
- hsa-miR-3121-3p
- hsa-miR-384
- hsa-miR-4282
- hsa-miR-96-5p
- hsa-miR-212-3p
- hsa-miR-29b-1-5p
- hsa-miR-600
- hsa-miR-3120-3p
- hsa-miR-186-3p
- hsa-miR-7-1-3p
- hsa-miR-1324
- hsa-miR-1915-3p
- hsa-miR-15b-5p
- hsa-miR-617
- hsa-miR-4306
- hsa-miR-508-3p
- hsa-miR-4311
- hsa-miR-200c-3p
- hsa-miR-4309
- hsa-miR-19b-1-5p
- hsa-miR-23b-3p
- hsa-miR-200b-3p
- hsa-miR-369-3p
- hsa-miR-19b-2-5p
- hsa-miR-2115-3p
- hsa-miR-570-3p
- hsa-miR-182-3p
- hsa-miR-7-2-3p
- hsa-miR-138-2-3p
- hsa-miR-129-2-3p
- hsa-miR-3198
- hsa-miR-429
